Organism: Homo sapiens
Source: Enrichr library Rummagene signatures
Set type: gene sets mined from supplementary tables of open-access papers
Resource: https://rummagene.com/

Labelled down (27):
WNT5A ANXA5 GREB1 SALL1 ZEB1 HOXC12 IGFBP2 HOXC10 VIM TIMP3 LYPD6B ANXA2P2 IL17RD ELK3 WBP1 GPX8 HOXC9 HOXA5 DAZAP2 ANXA2 HOXD4 IGF1R HOXD12 NDFIP1 RASL11B
HP1BP3 HOXD8

Set: PMC8260230-elife-64819-supp4.xlsx-Early Late Vs Wymeersch 2019-DEGs Down In E8 5 NSB Guillot Chicken NMPlate
Study: PMC8260230
